protein complex scaffold activity
Sus scrofa, Gene Ontology annotations

A structural molecule activity of a protein-containing complex component that serves to hold the complex together. Protein complex scaffolds are integral members of complexes.

Identifier: GO:0140378
Synonyms: protein-complex scaffolding activity; protein-containing complex scaffold activity
Parent terms: is a structural molecule activity
Child terms with annotated genes: MAP kinase scaffold activity (10); ubiquitin ligase complex scaffold activity (9)
Aspect: molecular function
Evidence codes: IEA electronic annotation

Genes annotated directly (1):
- CCDC6 (coiled-coil domain containing 6): enables, IEA

Further genes annotated to more specific terms (19):
MAP2K2, CUL3, CUL4B, MAPK8IP3, SPAG9, CUL2, F1SCI4, MAPK8IP1, MAPK8IP2, CUL1, SKP1, CUL5, KSR2, CUL4A, MAP2K1, KSR1, IQGAP1, CUL7, CUL9
